Disease: developmental and epileptic encephalopathy 75
Species: Mus musculus
Database: Alliance of Genome Resources disease annotations
Description: A developmental and epileptic encephalopathy characterized by onset in the first months of life of severe refractory seizures, multifocal spikes and hypsarrhythmia on EEG, severely impaired intellectual development with inability to walk, absent speech, and hypotonia with axial hyperreflexia that has material basis in homozygous or compound heterozygous mutation in the PARS2 gene on chromosome 1p32.3.
Identifier: DOID:0112211
Synonyms: DEE75; early infantile epileptic encephalopathy 75; EIEE75; PARS2-RELATED CONDITION
Parent terms: is a early infantile epileptic encephalopathy; is a autosomal recessive disease; is a developmental and epileptic encephalopathy
Evidence codes: IEA electronic annotation

Associated genes (1):
- Pars2 (prolyl-tRNA synthetase (mitochondrial)(putative)): implicated via orthology, IEA based on PARS2 (Hsa)
